Organism: Mus musculus
Source: Enrichr library Mouse Gene Atlas
Set type: genes expressed above or below average in a tissue or tissue sample
Resource: http://biogps.org/downloads/

Genes (562):
1110020G09RIK 1110034A24RIK 1700085C21Rik 1700123O12Rik 1810014B01Rik 2010007E15Rik 2210406O10Rik 2210409O19Rik 2610027F03Rik 2900005J15Rik 2900046L07Rik 4930419G24Rik 4930424E08Rik 4930430O22Rik 4930432B10Rik 4930444E06Rik 4930448K20Rik 4930453N24Rik 4930473M17Rik 4930488N15Rik 4930519E07Rik 4930540E01Rik 4930553P13Rik 4930553P18Rik 4930565D16Rik
4932416J16Rik 4932441P12Rik 4933402J15Rik 4933408K01Rik 4933427E13Rik 4933433G19Rik 5033430J17RIK 5430434I15Rik 5730406E14Rik 5730521K06Rik 5830433D23Rik 6030498E09Rik 6330437I11Rik 9330118I20Rik 9430037O13Rik 9430081G06Rik 9530002O20Rik A030003K21Rik A230065C20Rik A430005L14Rik A730089K16Rik A830080L01Rik AA408650 AA589418 AA619741
Aar2 Aasdhppt Abcb7 Abcf1 Abl1 Acp1 Acss1 Actl6a Acyp1 Adamts3 Adk Ahctf1 AI451250 AI853502 Alg13 Ammecr1 Amot Ankrd12 Ankrd26 Ap4b1 Aplf Apoh Aqp6 Arfgap2 Armc1
Armc9 Atad3a Atad5 Atg4b Atp5mc2 Atp7b Rad54l AU015619 B230369F24Rik B3galnt2 B3galt5 B3galt6 B930059L03Rik BC003965 BC018473 BC052040 BC057079 Bcas2 Bcl7a Bclaf1 Bcs1l Bloc1s5 Bltp3a Brca1 Brcc3
Brs3 Btaf1 Bysl C030011I16Rik C1qtnf12 C330018D20Rik C430049A07Rik C77681 C78515 C79491 C80278 C87977 Casp3 Ccbe1 Ccdc18 Ccdc34 Ccdc82 Ccne1 Cct3 Cct4 Cd44 Cd80 Cdadc1 Cdc6 Cdca8
Cenpk Cenpo Cenpp Cenpw Cep41 Ces2g Chek1 Cinp Cks2 Cmc2 Cnbp Cnot10 Coa7 Coasy Cpox Cpsf2 Cpsf4 Crtac1 Cuedc2 Cul4a Cwf19l1 Cyp20a1 Cyyr1 D030056L22Rik D5Ertd525e
D5Ertd615e D6Ertd490e D8Ertd738e Ddias Ddx31 Ddx39a Det1 Dhodh Dhx37 Dipk2b Dnaaf10 Dnaaf4 Dnajc2 Dnmt1 Dpyd Drp2 Dscc1 Dtd1 Dtd2 Dtwd1 Dtymk Dus1l Dym E130308A19Rik E330024J20Rik
E530011L22Rik Ecd Eef2kmt Efl1 Eif2a Eif2ak1 Eif2b4 Eif2d Eif3g Eif4e Eloc Enpp3 Ep400 Epdr1 Ercc8 Eri2 Ermap Esco2 Exo5 Exog Fam117b Fancf Fars2 Farsb Fastkd2
Fastkd5 Fbxl7 Fcf1 Fgf5 Foxo3 Frat1 Frat2 Fsaf1 Ftsj1 Gart Gata1 Gemin5 Gemin8 Gfi1b Gins1 Glod4 Glrx3 Gm10392 Gm3604 Gm5891 Gm6211 Gm7536 Gm9946 Gna12 Gpatch1
Gpatch4 Gpn1 Grwd1 Gtpbp4 H1f4 H2-Ea H2aj H4c8 Hars1 Hdgf Hgh1 Hmgb2 Hsp90aa1 Hspa14 Hspbap1 Htra2 Hyal3 Iba57 Ifna9 Ift27 Igbp1 Igh-VJ558 Ilkap Rif1 Ints1
Ints15 Ints2 Intu Jakmip2 Jmjd4 Kif16b Kif2c Klf13 Klhdc2 Klhdc4 Klhl12 Krr1 Krtap16-1 Krtap4-16 Krtap4-6 Krtap6-3 Lars2 Lias Llph LOC100502695 LOC100503435 LOC432842 LOC433197 LOC640502 LOC675947
Lrrc14 Lyrm4 Macrod2 Mars2 Matcap2 Mbd3l2 Mcm2 Mcm4 Mcm6 Mcm7 Mdrl Med1 Med19 Men1 Mesd Mettl1 Mettl13 Mettl15 Mettl2 Mettl28 Mettl4 Mettl8 Mfsd11 Mfsd2b Minpp1
Mlh1 MLL2 Mogs Mphosph10 Mrpl13 Mrpl15 Mrpl28 Mrpl3 Mrpl35 Mrpl41 Mrpl44 Mrpl48 Mrpl52 Mrpl57 Mrps23 Mrps25 Mrps5 Mrps9 Mrrf Msh2 Mtf1 Mthfd1 Mto1 Mul1 Myo9b
Naa35 Nars2 Ncbp2as2 Drg1 Ndufaf4 Nfrkb Nif3l1 Nkrf Nkx1-2 Nmnat3 Noa1 Noc4l Nol10 Nop10 Nop16 Nsmce4a Nt5c2 Nubp2 Nucks1 Nucleolin Nudt1 Nup155 Nup58 Nup85 Nvl
Or6e1 Orc2 Orc4 Osbpl3 Osgep Ost4 Oxnad1 Oxsm Pa2g4 Pals2 Papss2 Paxip1 Pde12 Pfas Phb2 Pheta2 Phf5a Phospho2 Pih1d1 Pitrm1 Pklr Pla2g4c Plaa Plpp1 Pmf1
Pold1 Pole2 Pole4 Polr1c Polr1f Polr1g Polr3h Polr3k Pom121 Ppif Ppil3 Ppp3cb Pradc1 Prag1 Prelid2 Prim2 Prps1l3 Prrc2c Prss50 Prxl2a Psmb4 Psmf1 Psmg3 Ptdss2 Ptpa
Ptpn14 Pus7l Pvt1 Pwp2 Rab27a Rab3il1 Rars2 Rbks Rbm14 Rec114 Recql4 Rfc4 Rgs12 Rhof Rint1 Riok1 Rnaseh2c Rnf220 Rnf8 Rnps1 Rp9 Rpain Rpf2 Rpia Rpl14
Rpl17 Rpl21 Rpl24 Rpl31 Rpp25l Rpp40 Rps21 Rpusd2 Rreb1 Rrs1 Rsad1 Rtel1 Samm50 Scel Scml2 Scrn3 Scyl2 Sdsl Seh1l Sel1l2 Serbp1 Setd6 Sf3a2 Sf3b6 Sh3pxd2a
Siae SIP1 Siva1 Skic8 Slc11a2 Slc19a1 Slc22a3 Slc25a32 Slc25a5 Slc35a5 Slc45a1 Slc66a2 Slfn3 Slfnlnc Smarcb1 Smarcd1 Smc2 Smc3 Smpd4 Snhg5 Snrnp40 Snupn Sphk1 Spire1 Srsf3
Ssb Steap3 Strap Taf1c Tars2 Tbcd Tbp Telo2 Tex9 Tfr2 Thap7 Thg1l Thoc1 Thoc3 Thoc7 Tigd3 Timcc Timm17b Timm22 Timm44 Tlcd1 Tlk1 Tm7sf3 Tmc1 Tmem186
Tmem41a Tmem69 Tmem86b Tomm20 Tomm22 Tomm7 Tomm70a Top3b Trap1 Trip13 Trmt44 Trmt61a Trnau1ap Trp53rkb Trpc4ap Trub2 Tspy-ps Ttc13 Ttll12 Tuba-rs1 Tubb4b Tufm Tut7 Twnk Txnl1
Txnrd2 Tyms Tysnd1 Uba2 Ube3d Uchl5 Umps Uqcc5 Uros Usp14 Usp24 Usp39 Vamp5 Vgll1 Blm Wdhd1 Wdr18 Wdr4 Wdr59 Wrap73 Wrn Xrcc3 Yars2 Zbtb4 Zdhhc6
Zeb1 Zfp1008 Zfp248 Zfp493 Zfp518b Zfp593 Zfp652os Zfp68 Zfp800 Zfp865 Zmynd19 Zscan12

Gene set: mega erythrocyte progenitor
